Organism: Bos taurus
Source: Gene Ontology annotations
Aspect: biological process
Further genes annotated only to more specific terms: 724
Evidence codes: IEA electronic annotation

Genes annotated directly: involved in, IEA (18):
ABL1 BAK1 CHD7 CRHR1 EIPR1 GSG1L INPP5K ITGB3 KCNQ1 KISS1R LEPR MAPK3 PINK1 PPARG SPHK1 SPHK2 STXBP4 VPS35

GO term: regulation of transport
Any process that modulates the frequency, rate or extent of the directed movement of substances (such as macromolecules, small molecules, ions) into, out of or within a cell, or between cells, by means of some agent such as a transporter or pore.
Identifier: GO:0051049
Parent terms: is a regulation of localization
Regulates: regulates transport
Child terms with annotated genes: regulation of phosphate transport (2); regulation of endocytosis (131); regulation of nucleobase-containing compound transport (11); regulation of lipid transport (59); regulation of intracellular transport (135); regulation of organic acid transport (18); regulation of transmembrane transport (143); regulation of monoatomic ion transport (152); regulation of secretion (261); positive regulation of transport (357); negative regulation of transport (161); regulation of protein transport (191); regulation of neurotransmitter transport (37); regulation of norepinephrine uptake (2); regulation of amine transport (10); regulation of vesicle-mediated transport (182); regulation of peptide transport (77); regulation of transepithelial transport (4); regulation of transport across blood-brain barrier (1); regulation of mitochondrial outer membrane permeabilization involved in apoptotic signaling pathway (11); regulation of synaptic vesicle transport (2); regulation of synaptic vesicle recycling (10); regulation of renal water transport (1)
